microRNA set: arachidonic acid epoxygenase activity (GO:0008392)
Species: Rattus norvegicus
Database: miEAA, GO Annotations indirect mature

microRNAs (4):
rno-miR-212-3p rno-miR-126a-5p rno-miR-132-3p rno-miR-126a-3p
